Organism: Danio rerio
Source: Gene Ontology annotations
Aspect: molecular function
Evidence codes: IBA biological aspect of ancestor; IDA direct assay; IEA electronic annotation

Genes annotated directly (3):
- baz1b (bromodomain adjacent to zinc finger domain, 1B): enables, IBA
- cdk10: enables, IDA PMID:23902762
- haspin: enables, IEA

Further genes annotated to more specific terms (1):
- prkcbb

GO term: histone kinase activity
Catalysis of the transfer of a phosphate group to a histone.
Identifier: GO:0035173
Parent terms: is a protein kinase activity; is a histone modifying activity
Child terms with annotated genes: histone H3 kinase activity (1); histone H2AX kinase activity (1)
